Organism: Homo sapiens
Source: Rat Genome Database disease ontology annotations
Evidence codes: IAGP association of genotype and phenotype

Genes annotated directly (1):
- CNTNAP1 (contactin associated protein 1): IAGP from ClinVar; IAGP from OMIM; IAGP from ClinVar PMID:25741868; 2 more

Disease: congenital hypomyelinating neuropathy 3
A congenital hypomyelinating neuropathy characterized by polyhydramnios, severe hypotonia, profoundly impaired psychomotor development, severely decreased nerve conduction properties, hypomyelination, and cerebral and cerebellar atrophy that has material basis in homozygous or compound heterozygous mutation in the CNTNAP1 gene on chromosome 17q21. Contractures may also manifest.
Identifier: DOID:0070680
Synonyms: CHN3
Parent terms: is a autosomal recessive disease; is a congenital hypomyelinating neuropathy
